# StemCell_Cao06_55genes

Organism: Homo sapiens
Source: GeneSigDB
Tissue: Stem Cell
Study organism: Human
Platform: Custom cDNA Array
Source paper: PMID 16368891, Table11

Table 1. Genes that are preferentially up- or down-regulated in DCs Fifty-five genes are listed according to their up- or down-regulation in imDCs or mDCs  or both. The identities of these genes are identified by HUGO symbols (in parentheses and italics) and accession numbers. The expression values represent the average of 3 experiments except for those few values labeled with an asterisk  which denotes an average value of 2 experiments. These 55 genes were listed as 4 groups according to expression values in imDCs or mDCs (or both) identified with underlining. CCR indicates CC chemokine receptor; p56Dok2  docking protein; RGS  regulator of G-protein signaling; NA  not annotated; PA28   proteasome activator subunit 1; TARC  thymus and activation-regulated chemokine; ILT  immunoglobulin-like transcript; and I-8U  interferon-induced transmembrane protein 3.

Genes (46):
ABCC3, AKAP12, ARHGDIB, ARPC4, ATF3, BIRC3, C1S, C3, CCL17, CCR1, CCR7, CD1A, CDC23, CDKN1A, CSF1R, CSF3R, CTBS, DOK2, F13A1, FABP4, FCGR3A, FCN1, FMNL1, IARS2, IFITM3,
IFNGR2, LAIR1, LAMB3, MAFB, MAOA, MGLL, MRC1, MT-CYB, PMP22, PSME1, RGS1, RPS16, S100A9, SPINT2, SYNGR2, TGFBI, TUBB, UBD, UVRAG, WIPF1, YEATS2
